# hereditary nonpolyposis colorectal cancer type 6

Organism: Xenopus laevis
Source: Alliance of Genome Resources disease annotations
Evidence codes: IEA electronic annotation

A Lynch syndrome that has material basis in heterozygous mutation in the TGFBR2 gene on chromosome 3p22.

Associated genes (2):
- tgfbr2.L (transforming growth factor beta receptor 2 L homeolog): implicated via orthology, IEA based on TGFBR2 (Hsa)
- tgfbr2.S (transforming growth factor beta receptor 2 S homeolog): implicated via orthology, IEA based on TGFBR2 (Hsa)

Identifier: DOID:0070273
Synonyms: hereditary nonpolyposis colon cancer type 6; HNPCC6
Parent terms: is a Lynch syndrome
